Carcinoma, Colon
Homo sapiens, miEAA, HMDD precursor

microRNAs (112):
hsa-mir-324, hsa-mir-598, hsa-mir-217, hsa-mir-494, hsa-mir-373, hsa-mir-193a, hsa-mir-888, hsa-mir-155, hsa-let-7a-5p, hsa-mir-29c, hsa-mir-126, hsa-mir-675, hsa-mir-135b, hsa-mir-4478, hsa-let-7b, hsa-mir-106b, hsa-mir-186, hsa-mir-320a, hsa-mir-15a, hsa-mir-21, hsa-mir-137, hsa-mir-18a, hsa-mir-96, hsa-mir-522, hsa-mir-99a,
hsa-mir-6734, hsa-mir-19b-1, hsa-mir-592, hsa-mir-182, hsa-mir-499a, hsa-mir-92a-1, hsa-mir-4458, hsa-mir-5000, hsa-mir-939, hsa-mir-200a, hsa-mir-200b, hsa-mir-150, hsa-mir-185, hsa-mir-5009, hsa-mir-376c, hsa-mir-106a, hsa-mir-483, hsa-mir-6875, hsa-mir-141, hsa-mir-142, hsa-mir-216a, hsa-mir-493, hsa-mir-20a, hsa-mir-214, hsa-mir-34c,
hsa-mir-98, hsa-mir-200c, hsa-mir-99b, hsa-mir-301a, hsa-mir-18b, hsa-mir-19a, hsa-mir-122, hsa-mir-300, hsa-mir-429, hsa-mir-205, hsa-mir-423, hsa-mir-17, hsa-mir-6826, hsa-mir-374b, hsa-mir-31, hsa-mir-552, hsa-mir-608, hsa-mir-26b, hsa-mir-221, hsa-mir-590, hsa-mir-525, hsa-mir-330, hsa-mir-20b, hsa-mir-885, hsa-mir-145,
hsa-mir-539, hsa-mir-27a, hsa-mir-25, hsa-mir-29a, hsa-mir-100, hsa-mir-302d, hsa-mir-210, hsa-mir-93, hsa-mir-23a, hsa-mir-490, hsa-mir-30d, hsa-mir-34a, hsa-mir-139, hsa-mir-506, hsa-mir-4454, hsa-mir-203a, hsa-mir-301b, hsa-mir-572, hsa-mir-199b, hsa-mir-582, hsa-mir-143, hsa-mir-192, hsa-mir-149, hsa-mir-492, hsa-mir-133b,
hsa-mir-211, hsa-mir-1296, hsa-mir-34b, hsa-mir-146a, hsa-mir-130b, hsa-mir-215, hsa-mir-1295a, hsa-mir-183, hsa-mir-302a, hsa-mir-664a, hsa-mir-523, hsa-mir-4465
